Feminization
Homo sapiens, Harmonizome dataset CTD Gene-Disease Associations

Link: http://ctdbase.org/detail.go?type=disease&acc=MESH:D005262
Set type: disease
Association: gene-disease associations by manual literature curation
Measurement: association by literature curation

Genes (66):
- ESR1 (estrogen receptor 1)
- ATP1B3 (ATPase Na+/K+ transporting subunit beta 3)
- ESR2 (estrogen receptor 2)
- FOS (Fos proto-oncogene, AP-1 transcription factor subunit)
- POU5F1 (POU class 5 homeobox 1)
- PDIA4 (protein disulfide isomerase family A member 4)
- LHB (luteinizing hormone subunit beta)
- DIO2 (iodothyronine deiodinase 2)
- AR (androgen receptor)
- SHBG (sex hormone binding globulin)
- CYP19A1 (cytochrome P450 family 19 subfamily A member 1)
- TPP1 (tripeptidyl peptidase 1)
- CLDN5 (claudin 5)
- PFKM (phosphofructokinase, muscle)
- ATF4 (activating transcription factor 4)
- C3 (complement C3)
- IGF1 (insulin like growth factor 1)
- CP (ceruloplasmin)
- DYNLL1 (dynein light chain LC8-type 1)
- MT2A (metallothionein 2A)
- B3GNT3 (UDP-GlcNAc:betaGal beta-1,3-N-acetylglucosaminyltransferase 3)
- FSHB (follicle stimulating hormone subunit beta)
- S100G (S100 calcium binding protein G)
- GMEB2 (glucocorticoid modulatory element binding protein 2)
- SPRR2D (small proline rich protein 2D)
- RPL6 (ribosomal protein L6)
- CSF1R (colony stimulating factor 1 receptor)
- APOE (apolipoprotein E)
- CYP1A1 (cytochrome P450 family 1 subfamily A member 1)
- MSL3 (MSL complex subunit 3)
- LZTS2 (leucine zipper tumor suppressor 2)
- PRL (prolactin)
- TGFBI (transforming growth factor beta induced)
- USP39 (ubiquitin specific peptidase 39)
- DNMT3A (DNA methyltransferase 3 alpha)
- NCOA2 (nuclear receptor coactivator 2)
- MT3 (metallothionein 3)
- AHR (aryl hydrocarbon receptor)
- PGR (progesterone receptor)
- NCOA1 (nuclear receptor coactivator 1)
- MECR (mitochondrial trans-2-enoyl-CoA reductase)
- LEP (leptin)
- ARG2 (arginase 2)
- HPGD (15-hydroxyprostaglandin dehydrogenase)
- SPRR2A (small proline rich protein 2A)
- FXYD4 (FXYD domain containing ion transport regulator 4)
- FCGR3A (Fc gamma receptor IIIa)
- AP1B1 (adaptor related protein complex 1 subunit beta 1)
- ALAD (aminolevulinate dehydratase)
- SH3BP2 (SH3 domain binding protein 2)
- HOXB6 (homeobox B6)
- PRPF40A (pre-mRNA processing factor 40A)
- MAP4K1 (mitogen-activated protein kinase kinase kinase kinase 1)
- CTBS (chitobiase)
- NUCB1 (nucleobindin 1)
- HSD11B1 (hydroxysteroid 11-beta dehydrogenase 1)
- AKTIP (AKT interacting protein)
- LDHA (lactate dehydrogenase A)
- CA2 (carbonic anhydrase 2)
- DNMT3L (DNA methyltransferase 3 like)
- SOSTDC1 (sclerostin domain containing 1)
- EEIG1 (estrogen-induced osteoclastogenesis regulator 1)
- NDUFS2 (NADH:ubiquinone oxidoreductase core subunit S2)
- WFDC1 (WAP four-disulfide core domain 1)
- MAP2K2 (mitogen-activated protein kinase kinase 2)
- CNDP2 (carnosine dipeptidase 2)
